GO0006614 srp dependent cotranslational protein targeting to membrane
Homo sapiens, miEAA, miRWalk GO mature

microRNAs (169):
hsa-let-7a-5p, hsa-let-7b-5p, hsa-let-7c-5p, hsa-let-7d-5p, hsa-let-7e-5p, hsa-let-7g-5p, hsa-let-7i-5p, hsa-miR-1-3p, hsa-miR-100-5p, hsa-miR-103a-3p, hsa-miR-106b-3p, hsa-miR-106b-5p, hsa-miR-107, hsa-miR-10a-5p, hsa-miR-10b-5p, hsa-miR-1180-3p, hsa-miR-122-5p, hsa-miR-1226-3p, hsa-miR-1227-3p, hsa-miR-1229-3p, hsa-miR-1237-3p, hsa-miR-124-3p, hsa-miR-1247-5p, hsa-miR-1250-5p, hsa-miR-125a-5p,
hsa-miR-125b-5p, hsa-miR-1260b, hsa-miR-128-3p, hsa-miR-1296-5p, hsa-miR-1301-3p, hsa-miR-1303, hsa-miR-1307-3p, hsa-miR-130b-5p, hsa-miR-132-3p, hsa-miR-133a-3p, hsa-miR-139-5p, hsa-miR-140-3p, hsa-miR-148a-3p, hsa-miR-148b-3p, hsa-miR-149-5p, hsa-miR-155-5p, hsa-miR-15b-5p, hsa-miR-16-5p, hsa-miR-17-3p, hsa-miR-17-5p, hsa-miR-181a-5p, hsa-miR-181b-5p, hsa-miR-181d-5p, hsa-miR-182-3p, hsa-miR-182-5p,
hsa-miR-183-5p, hsa-miR-185-5p, hsa-miR-186-5p, hsa-miR-18a-3p, hsa-miR-18a-5p, hsa-miR-191-5p, hsa-miR-1914-5p, hsa-miR-1915-5p, hsa-miR-192-5p, hsa-miR-193a-5p, hsa-miR-193b-3p, hsa-miR-193b-5p, hsa-miR-195-5p, hsa-miR-196a-3p, hsa-miR-196a-5p, hsa-miR-196b-3p, hsa-miR-197-3p, hsa-miR-204-5p, hsa-miR-20a-3p, hsa-miR-20a-5p, hsa-miR-21-5p, hsa-miR-215-5p, hsa-miR-218-5p, hsa-miR-22-3p, hsa-miR-22-5p,
hsa-miR-221-3p, hsa-miR-221-5p, hsa-miR-222-3p, hsa-miR-23a-3p, hsa-miR-23b-3p, hsa-miR-24-3p, hsa-miR-25-3p, hsa-miR-25-5p, hsa-miR-26a-5p, hsa-miR-26b-5p, hsa-miR-27a-3p, hsa-miR-27b-3p, hsa-miR-296-3p, hsa-miR-29a-3p, hsa-miR-29b-3p, hsa-miR-301a-3p, hsa-miR-30a-3p, hsa-miR-30a-5p, hsa-miR-30b-5p, hsa-miR-30c-1-3p, hsa-miR-30c-5p, hsa-miR-30d-5p, hsa-miR-30e-3p, hsa-miR-30e-5p, hsa-miR-31-5p,
hsa-miR-3176, hsa-miR-3177-3p, hsa-miR-3188, hsa-miR-32-5p, hsa-miR-3200-3p, hsa-miR-320a-3p, hsa-miR-320b, hsa-miR-324-3p, hsa-miR-324-5p, hsa-miR-328-3p, hsa-miR-330-3p, hsa-miR-330-5p, hsa-miR-331-3p, hsa-miR-339-3p, hsa-miR-339-5p, hsa-miR-33a-5p, hsa-miR-33b-5p, hsa-miR-342-3p, hsa-miR-345-5p, hsa-miR-346, hsa-miR-34a-5p, hsa-miR-3605-3p, hsa-miR-361-3p, hsa-miR-361-5p, hsa-miR-3615,
hsa-miR-365a-3p, hsa-miR-375-3p, hsa-miR-378a-3p, hsa-miR-378c, hsa-miR-3943, hsa-miR-421, hsa-miR-422a, hsa-miR-423-3p, hsa-miR-423-5p, hsa-miR-425-5p, hsa-miR-454-3p, hsa-miR-455-3p, hsa-miR-484, hsa-miR-501-5p, hsa-miR-502-3p, hsa-miR-503-5p, hsa-miR-504-5p, hsa-miR-505-3p, hsa-miR-505-5p, hsa-miR-576-5p, hsa-miR-615-3p, hsa-miR-636, hsa-miR-652-3p, hsa-miR-671-5p, hsa-miR-7-5p,
hsa-miR-744-5p, hsa-miR-760, hsa-miR-766-3p, hsa-miR-769-3p, hsa-miR-769-5p, hsa-miR-877-3p, hsa-miR-877-5p, hsa-miR-92a-1-5p, hsa-miR-92a-3p, hsa-miR-92b-3p, hsa-miR-93-3p, hsa-miR-93-5p, hsa-miR-935, hsa-miR-940, hsa-miR-941, hsa-miR-96-5p, hsa-miR-99a-5p, hsa-miR-99b-3p, hsa-miR-99b-5p
